Organism: Homo sapiens
Source: KEA3, The Kinase Library library
Content: substrates predicted from peptide-array kinase motifs

Predicted substrates (765):
ABCB1, ACAP1, ACIN1, ACSS2, ADAM22, ADD1, ADD3, ADRB1, AFF4, AGAP3, AHNAK, AJUBA, AKAP12, AKAP13, AKAP17A, AKAP5, AKT1, AMPH, ANAPC1, ANAPC2, ANKRD33B, ANO6, APBA1, APC, AR,
AREL1, ARFGEF3, ARHGAP17, ARHGAP21, ARHGAP23, ARHGAP32, ARHGAP35, ARHGAP4, ARHGEF2, ARHGEF6, ARID1A, ARRB2, ASAP1, ASCL2, ATAD1, ATAD2, ATF1, ATN1, ATOSB, ATP10B, ATP7B, ATXN2, AUTS2, BABAM1, BAD,
BAHCC1, BAP1, BCL11B, BCL7C, BCOR, BICRA, BIN2, BIRC6, BOP1, BPTF, BRCA1, BRF2, BSN, BTBD10, BTK, C2CD3, CA13, CABLES2, CACNA1E, CADPS, CAMLG, CAMSAP1, CAMSAP2, CAMSAP3, CARHSP1,
CARMIL2, CASC3, CASKIN1, CASP9, CASS4, CBARP, CBFA2T3, CBL, CCDC187, CCDC6, CCDC74A, CCDC74B, CCDC86, CCDC9, CCNF, CD244, CD74, CDC25B, CDC42SE1, CDC73, CDK11A, CDK11B, CDK12, CDK13, CDK17,
CDK5RAP2, CDKL5, CENPA, CEP131, CEP135, CEP350, CEP41, CEP89, CGAS, CGNL1, CHERP, CHRM1, CHST14, CIITA, CIT, CLASP1, CLASP2, CLASRP, CLCN3, CLINT1, CLK2, CLK3, CLTC, CNOT12, COASY,
COL14A1, COL4A2, CPAP, CRACD, CREBBP, CREBZF, CROCC, CRTC1, CRTC2, CRYBG1, CRYBG3, CSNK1D, CSTPP1, CT83, CTAG2, CUX1, CXCL16, CYS1, CYTH2, DAB2IP, DAPK3, DBN1, DCBLD1, DCLK1, DCUN1D4,
DDAH2, DDX3X, DGAT1, DGKQ, DGKZ, DLG5, DLGAP4, DMRT3, DMTN, DMXL2, DNM1, DNMBP, DNPH1, DOCK1, DOCK4, DOCK5, DOCK7, DOK2, DOT1L, DPH1, DRD2, DROSHA, DSP, DTX3L, DVL1,
DVL3, E2F4, EEPD1, EFNB2, EIF4ENIF1, ELAC2, ELF1, EMD, EMSY, ENAH, ENOX1, ENOX2, ENPP4, EOMES, EP300, EP400, EPB41, EPB41L4A, EPC1, EPS8L2, EPS8L3, ERBIN, ESR1, EXO1, EXOC3L2,
EZH2, FAM111A, FAM169A, FAM178B, FAM53C, FANCE, FANCM, FAT2, FAT4, FBRS, FBXO46, FCHO2, FCMR, FGD5, FHDC1, FHOD1, FILIP1L, FKBP15, FLT3, FOXG1, FOXO1, FOXO3, FOXO4, FRMD4B, FXYD1,
GAB2, GAS2L1, GATA3, GATA4, GATA6, GATAD2A, GFAP, GFI1, GIGYF2, GIPC1, GJA1, GLCCI1, GLI2, GNAS, GOLGA2, GON7, GPRIN1, GRAMD1B, GSDMD, GSS, GSTA1, GSTA2, GSTA3, GTF2F1, GTF2I,
GTSE1, H3-3A, H3-3B, H3-4, H3-7, H3C1, H3C10, H3C11, H3C12, H3C13, H3C14, H3C15, H3C2, H3C3, H3C4, H3C6, H3C7, H3C8, HABP4, HAUS6, HDAC4, HDAC7, HDGFL2, HELZ, HEXIM1,
HEYL, HIC1, HIRIP3, HIVEP1, HIVEP2, HMGB1, HNRNPA2B1, HNRNPF, HNRNPK, HNRNPUL1, HPS3, HSF1, HSPA5, ICE2, IFNAR2, IFT74, IKZF3, ILF3, INCENP, INO80C, INPP5E, INPP5J, INTS8, IQCC, IRF2BPL,
IRS1, IRS2, ITPKA, JMJD1C, JPT2, JSRP1, KALRN, KANK2, KANSL3, KAT5, KATNIP, KBTBD11, KCNAB2, KCNH2, KDF1, KDM1A, KDM3B, KHNYN, KIAA1217, KIAA1328, KIAA1671, KIF19, KIF1A, KIF1C, KIF24,
KIF3A, KIR3DL1, KLF11, KMT2A, KMT2B, KMT2C, KMT2D, KMT2E, LARP1, LBR, LCP2, LHX3, LIMK2, LMF2, LMOD2, LRCH4, LRRFIP2, LSM11, LUZP1, MACF1, MADD, MAGI3, MAP1A, MAP1B, MAP1S,
MAP2K1, MAP2K2, MAP3K11, MAP3K21, MAP4, MAP6, MAP7, MAP7D1, MAP7D2, MAPKAP1, MAPRE1, MAPRE2, MAPT, MARK1, MARVELD3, MAST1, MAST2, MAST3, MAST4, MATR3, MBIP, MCM9, MCRIP1, MDM2, MED12,
MED12L, MED13, MED9, MEF2D, MEFV, METTL14, MIA3, MICAL3, MICALL1, MICALL2, MIIP, MINK1, MISP3, MKI67, MLIP, MLLT10, MLLT6, MLXIPL, MMP14, MORC2, MPLKIP, MPRIP, MRE11, MS4A1, MSANTD2,
MST1R, MTCL2, MTX1, MYO16, MYO19, MYO1F, MYO9A, MYO9B, MZF1, NAPRT, NCAPD2, NCBP3, NCF2, NCF4, NCOA1, NCOA5, NCOR1, NCOR2, NDE1, NECAP2, NEDD4L, NEK9, NEURL1B, NFATC1, NFATC2,
NFATC3, NFATC4, NFIX, NHSL1, NHSL3, NIBAN3, NIPBL, NKAP, NKTR, NOCT, NOLC1, NOP56, NSD1, NSD3, NSMCE4A, NUMA1, NUP188, OBSCN, OGFR, OSBPL11, PAGR1, PALD1, PALLD, PALMD, PARD3,
PARD3B, PBRM1, PCF11, PCLO, PCM1, PCYT1A, PDE4D, PDGFRA, PDGFRB, PDLIM2, PDS5A, PEAK1, PELI1, PGR, PHACTR4, PHF20, PHF6, PHLDB1, PHLDB2, PHRF1, PITPNM2, PKD2, PKM, PKMYT1, PKP1,
PKP4, PLEC, PLEKHA1, PLEKHA2, PLEKHA4, PLEKHA5, PLEKHA6, PLEKHG6, PLEKHM3, PLK4, PLXNB1, PNPO, POLL, POLM, POLR2B, POM121, PPDPF, PPIL4, PPIP5K2, PPL, PPM1J, PPP1CA, PPP1CB, PPP1CC, PPP1R10,
PPP1R13B, PPP1R13L, PPP1R15A, PPP1R18, PPP1R1A, PPP1R1B, PPP1R35, PPP1R3G, PPP2R3A, PRDM1, PRICKLE3, PRKAG2, PRKD2, PRM2, PROB1, PROSER3, PRP4K, PRPF38B, PRR36, PRRC2A, PRRT3, PRRT4, PSMD6, PSME3, PTDSS2,
PTPN12, PTPRB, PTPRF, PTPRU, PWWP2B, RABGAP1L, RAC1, RAD54L2, RAP1GAP2, RARA, RASA3, RASL11A, RASSF1, RBBP6, RBL1, RBL2, RBM12, RBM12B, RBM14, RBM15, RBM17, RBM20, RBM39, RBM4, RBM8A,
RC3H1, RCSD1, RECQL5, RERE, REV3L, REXO1, RGS14, RGS18, RIF1, RIMBP2, RIPOR1, RLF, RLIM, RNF123, RNPS1, ROBO1, RPL13, RPS11, RPS6, RPS7, RPUSD1, RSPH3, S1PR1, SAC3D1, SACK1H,
SART1, SASH1, SATB2, SCAF1, SCAF11, SCAP, SEC24B, SEMA6B, SEMA6C, SENP7, SETD1A, SETD2, SETD5, SFSWAP, SGIP1, SH3BP1, SH3KBP1, SHANK3, SHB, SHC1, SHKBP1, SHROOM1, SHROOM2, SHROOM3, SIK1,
SIPA1, SIPA1L1, SIRT6, SKI, SLAIN2, SLBP, SLC2A4, SLC30A1, SLC38A12, SLC9A1, SLX4, SMARCC1, SMARCC2, SMTN, SND1, SNIP1, SORBS1, SORBS2, SOS1, SOX5, SOX9, SPAG9, SPATA13, SPEG, SPEN,
SPIRE2, SPRY2, SPTBN1, SRP72, SRRM1, SRRM2, SRRM3, SRSF1, SRSF10, SRSF2, SRSF3, SRSF4, SRSF9, SSH2, SSTR5, SSX2IP, STK10, STON2, SUDS3, SUPT16H, SYAP1, SYN1, SYNPO2L, SYT17, SYTL1,
TACC2, TACSTD2, TAF3, TAF4, TAF9, TANC1, TANC2, TBC1D2B, TBKBP1, TBX18, TBXA2R, TCF20, TCP11L1, TENT4B, TERT, TFAM, TGIF1, TGM1, TH, THAP7, THRAP3, TICRR, TJP1, TJP2, TJP3,
TLK1, TMED8, TMEM201, TNFRSF1A, TNIP1, TNRC18, TNRC6B, TOMM70, TP53BP2, TPR, TPRN, TRA2A, TRA2B, TRADD, TRAPPC14, TRIM2, TRIM24, TRIM26, TRIM3, TRIO, TRPC6, TRPS1, TRPV6, TRRAP, TSC22D4,
TSHZ2, TTN, TWIST1, UBA6, UBASH3B, UBE2O, UBR4, UBR5, UBTF, UHRF1, UIMC1, ULK1, UQCRC1, USB1, USP20, USP28, USP35, VCY, VCY1B, VDR, VGF, VIM, VIPAS39, VIRMA, VPS13D,
VRK3, VSIG2, VWA5A, WAPL, WASF1, WDFY1, WDR4, WDR44, WDR47, WDR7, WIZ, WWC1, XAF1, XIAP, XIRP2, XKR4, YJU2B, YLPM1, YRDC, YTHDC2, ZBED4, ZC3H12A, ZC3H13, ZC3H18, ZC3H4,
ZC3HAV1, ZCCHC17, ZDHHC8, ZFHX3, ZFP91, ZNF142, ZNF219, ZNF318, ZNF446, ZNF513, ZNF609, ZNF638, ZNF777, ZNF784, ZZZ3

Kinase: CDKL1 (cyclin dependent kinase like 1)
